GO term: tolerance induction to self antigen
Species: Macaca mulatta
Database: Gene Ontology annotations
Description: Tolerance induction directed at self antigens.
Identifier: GO:0002513
Parent terms: is a tolerance induction
Child terms with annotated genes: central tolerance induction to self antigen (1)
Aspect: biological process
Evidence codes: IBA biological aspect of ancestor

Genes annotated directly (1):
- LYN (LYN proto-oncogene, Src family tyrosine kinase): involved in, IBA

Further genes annotated to more specific terms (1):
- AIRE (autoimmune regulator)
